# substrate localization to autophagosome

Organism: Drosophila melanogaster
Source: Gene Ontology annotations
Aspect: biological process
Evidence codes: IEA electronic annotation

The localization process by which an autophagic substrate is delivered to a forming autophagosome.

Genes annotated directly: involved in, IEA (5):
atl, BNIP3, ref(2)P, Rtnl1, Trp1

Identifier: GO:0061753
Synonyms: substrate sequestration to autophagosome; substrate sequestration to phagophore
Parent terms: is a establishment of localization in cell; part of autophagosome assembly
